Epothilone D
Homo sapiens, Harmonizome dataset DrugBank Drug Targets

An epothilone that has formula C27H41NO5S. (Chemical Entities of Biological Interest Ontology, CHEBI_29579)

Link: http://www.drugbank.ca/drugs/DB01873
Set type: drug
Association: protein-drug associations by manual literature curation
Measurement: association by literature curation

Genes (10):
- TUBA3C (tubulin alpha 3c)
- TUBB (tubulin beta class I)
- TUBA1A (tubulin alpha 1a)
- TUBB1 (tubulin beta 1 class VI)
- TUBB4B (tubulin beta 4B class IVb)
- TUBA4A (tubulin alpha 4a)
- TUBA8 (tubulin alpha 8)
- TUBA1B (tubulin alpha 1b)
- TUBA1C (tubulin alpha 1c)
- TUBB3 (tubulin beta 3 class III)
